Myotonia
Homo sapiens, DisGeNET, all sources

UMLS: C0027125
Class: Finding

Score 0.3 or more (6):
SCN4A, DMPK, CLCN1, CNBP, MBNL1, SLC2A1

Score 0.1 to 0.3 (13):
CACNA1A EMD FHL1 HINT1 HSPG2 KCNA1 LIFR LMNA PFKM SYNE2 SYNE1 TMEM43 VMA21
